Organism: Homo sapiens
Source: DisGeNET, curated associations
Class: Disease or Syndrome

Associated genes (4):
- STAT3 (signal transducer and activator of transcription 3): score 0.80; CTD, GENOMICS_ENGLAND, ORPHANET; 3 papers
- DOCK8 (dedicator of cytokinesis 8): score 0.40; CTD; 0 papers
- IFNG (interferon gamma): score 0.33; CTD; 1 papers
- ZNF341 (zinc finger protein 341): score 0.30; GENOMICS_ENGLAND; 1 papers

Disease: Job Syndrome
UMLS: C3887645
